Organism: Mus musculus
Source: Enrichr library MGI Mammalian Phenotype Level 3
Set type: genes associated with a phenotype

Genes (387):
A4galt, Abca2, Abcc1, Abcc4, Acadvl, Ace2, Ache, Adam17, Adamts13, Adgre5, Adgrv1, Adh1, Adh5, Adh7, Adipoq, Adm, Adora2b, Adra1a, Agrp, Agtr2, Ahr, Aifm1, Als2, Amacr, Angptl4,
Ank1, Antxr1, Antxr2, Apcs, Apobec3, Apod, Apoe, Aqp3, Aqp4, Arx, Asgr1, Asgr2, Atf6, Atg5, Atm, Atp1b1, Atp2a2, Rad54l, B2m, Bche, Bcl2a1a, Bcl3, Bdkrb1, Bdkrb2, Bid,
Blmh, Brca1, Brca2, C3, C3ar1, C4b, C5ar1, Cacna1a, Camp, Cpb2, Casp1, Casp12, Casp8, Cat, Cav1, Ccl2, Ccng1, Ccr2, Cd14, Cd19, Cd209b, Cd226, Cd3e, Cd47, Cdkn1a,
Ceacam1, Cerk, Cfp, Chek2, Clcn3, Clec4n, Clec7a, Cnr1, Col1a1, Cpa3, Cth, Ctsg, Cuzd1, Cx3cr1, Cxcl5, Cxcr2, Cxcr3, Cyld, Cyp1a1, Cyp2e1, Cyp3a13, Dclre1a, Dhx58, Dnase1, Dock2,
Drd1, Drd2, Dusp1, Egfr, Eif2ak2, Eif2ak4, Elane, Epor, Erbb2, Erc1, Ercc1, Esr2, Ewsr1, F13a1, F2r, F9, Fabp3, Fads2, Fah, Faim, Fas, Fcer1g, Ffar2, Fgl2, Flt3,
Foxo3, Foxp3, Fpr1, Fth1, Fus, Fyn, G6pc3, Gas6, Gclm, Gnai2, Gnaz, Gpx4, GRASS1, Grm7, Gsta3, Gstz1, Gucy1a1, Gucy2c, Gzma, Gzmb, H2, H2-D1, H2ax, Hcst, Hgfac,
Hif1a, Hip1, Hmgn1, Hmox1, Hmox2, Hp, Hspa1b, Hspa4l, Htr2c, Htr7, Htt, Icam1, Ifih1, Ifnar1, Ifngr1, Ikbkg, Il10, Il12a, Il12b, Il15, Il17a, Il1b, Il22, Il23a, Il25,
Il2ra, Il2rg, Il33, Il6, Il6st, Ing1, Ing4, Insr, Ip6k2, Irak2, Irf1, Irf8, Itgb1bp2, Itgb3, Ivns1abp, Jchain, Kcnj8, Kcnk2, Kcp, Keap1, Kit, Kitl, Kl, Klf5, Klk8,
Klra8, Klrk1, Kmt2a, Kmt2e, Lama4, Lasp1, Lcn2, Lepr, Lgals3, Lif, Lpl, Lta, Ltb, Ltbr, Lyz2, Map2k3, Map3k1, Map4k2, Mapk14, Mapk9, Mapkapk2, Marco, Mbl1, Mboat4, Mbtps1,
Mcph1, Mdc1, Mdm2, Mdm4, Mertk, Mgmt, Mir126a, Mir143, Mir144, Mir145a, Mir451a, Mlxipl, Mmp7, Mmp9, Mpo, Mt1, Mtf1, Mug1, Mus81, Mx1, Myh9, Nbn, Ncf1, Nfe2, Nfe2l2,
Nfkb1, Nfkb2, Nfkbia, Nfkbib, Nlrp3, Nod2, Nos1, Nos2, Nos3, Notch3, Nox4, Npas4, Npy1r, Npy2r, Nr1h2, Nr1h3, Nr1h4, Nr3c1, Nrg1, Nrp2, Oprm1, Otc, Parp1, Parp2, Pdcd1lg2,
Pde4b, Peli1, Penk, Per2, Pex7, Pglyrp1, Pglyrp2, Pias1, Pik3cg, Pilrb1, Plcl1, Plg, Pmaip1, Pnpla6, Pnpla8, Postn, Ppara, Ppargc1a, Prf1, Prkdc, Prnp, Pros1, Proz, Ptch1, Ptf1a,
Ptgs1, Ptgs2, Ptpn6, Ptprv, Pzp2, Rac2, Rad52, Rad54b, Rag1, Rag2, Ralbp1, Rassf1, Rassf5, Rb1, Reg2, Rela, Retnlb, Rnf8, Rorc, Rps6ka4, Ryr2, S100a9, S1pr3, Cd36, Scn5a,
Sdc1, Sdc4, Selenop, Serpina10, Serpinb1a, Serpine1, Sgcd, Spp1, SIMS, Skil, Slc19a2, Slc4a1, Slc5a7, Slco1b2, Slfn2, Slpi, Snai2, Socs1, Sod1, Sostdc1, Sphk1, Stat2, Stat3, Stat4, Stk3,
Tap1, Tbk1, Tcf3, Tcra-J, Terf2ip, Tgm2, Thbd, Thra, Timp1, Timp3, Timp4, Tirap, Tlr2, Tlr4, Tnf, Tnfaip3, Tnfrsf10b, Tnfrsf1a, Tnfsf10, Tnxb, Tpmt, Trafd1, Trp53bp1, Trp53inp1, Trpv2,
Txnip, Ucp2, Usp18, Utrn, Vcl, Vdr, Vim, Vsig4, Vtcn1, Wif1, Ywhaq, Zfp148

Gene list: MP0001657 abnormal induced morbidity/mo
